Organism: Homo sapiens
Source: Rat Genome Database disease ontology annotations
Evidence codes: EXP inferred from experiment; IAGP association of genotype and phenotype; IDA direct assay; IEA electronic annotation; IEP expression pattern; ISO sequence orthology; TAS traceable author statement

Genes annotated directly (41):
- CCN1 (cellular communication network factor 1): disease progression, ISO PMID:33885814
- MIR143 (microRNA 143): IEP PMID:30201338; IEP PMID:32602008
- KLF5 (KLF transcription factor 5): IEP PMID:30201338
- ENG (endoglin): IAGP PMID:10223461; IAGP PMID:19299629
- TIMP2 (TIMP metallopeptidase inhibitor 2): ISO PMID:17569872
- AGER (advanced glycosylation end-product specific receptor): ISO PMID:23844137
- NOS3 (nitric oxide synthase 3): ISO PMID:21321533
- AOC3 (amine oxidase copper containing 3): ISO PMID:18312104
- SPTLC1 (serine palmitoyltransferase long chain base subunit 1): IAGP from ClinVar PMID:11242114
- MMP9 (matrix metallopeptidase 9): IEP PMID:32602008; IEP PMID:9310982; ISO PMID:17122420; 2 more | susceptibility, IAGP PMID:16961137 | treatment, ISO PMID:21937941
- NCF1 (neutrophil cytosolic factor 1): EXP from CTD PMID:19381132
- ZNF782 (zinc finger protein 782): IAGP from ClinVar PMID:25741868
- COL1A2 (collagen type I alpha 2 chain): IAGP PMID:14739420
- VWF (von Willebrand factor): IEP PMID:32602008
- NOS1 (nitric oxide synthase 1): ISO PMID:21321533
- PKD2 (polycystin 2, transient receptor potential cation channel): susceptibility, IAGP PMID:12842373
- TNF (tumor necrosis factor): treatment, ISO PMID:24628611
- FMNL2 (formin like 2): IAGP from ClinVar PMID:25741868
- VEGFA (vascular endothelial growth factor A): IEP PMID:32602008
- CTSS (cathepsin S): IEP PMID:18635848
- SOX17 (SRY-box transcription factor 17): IEP PMID:25596186 | susceptibility, IAGP PMID:18997786; IAGP PMID:20364137; IAGP PMID:22961961; 2 more
- MMP14 (matrix metallopeptidase 14): IEP PMID:9724118
- MYOCD (myocardin): ameliorates, ISO PMID:25868147
- CTSK (cathepsin K): IEP PMID:18635848
- EDN1 (endothelin 1): IEP PMID:32602008
- VCAN (versican): IAGP PMID:16917090
- KMT2D (lysine methyltransferase 2D): susceptibility, IAGP PMID:30121816
- CCL2 (C-C motif chemokine ligand 2): ISO PMID:19164781; ISO PMID:25316629
- TIMP1 (TIMP metallopeptidase inhibitor 1): ISO PMID:17569872
- TBC1D2 (TBC1 domain family member 2): IAGP from ClinVar PMID:25741868
- IL6 (interleukin 6): IAGP PMID:16648144
- MMP2 (matrix metallopeptidase 2): IEP PMID:9724118; ISO PMID:17569872 | susceptibility, IAGP PMID:16961137
- PLAU (plasminogen activator, urokinase): ISO PMID:21786025
- COL22A1 (collagen type XXII alpha 1 chain): susceptibility, IAGP PMID:30541770
- PKD1 (polycystin 1, transient receptor potential channel interacting): susceptibility, IAGP PMID:12842373
- CST3 (cystatin C): IEP PMID:18635848
- ELN (elastin): TAS PMID:15218274
- ACE (angiotensin I converting enzyme): IEA from GAD PMID:15118671
- CTSB (cathepsin B): IEP PMID:18635848; ISO PMID:18635848
- MIR145 (microRNA 145): IEP PMID:30201338
- BCL2 (BCL2 apoptosis regulator): treatment, IDA PMID:25316629

Shown not to apply (2):
- MMP12 (matrix metallopeptidase 12): no association, IAGP PMID:11546917
- SOX17 : no association, IAGP PMID:31250579

Further genes annotated to more specific terms (1):
- THSD1 (thrombospondin type 1 domain containing 1)

Disease: intracranial aneurysm
Abnormal outpouching in the wall of intracranial blood vessels. Most common are the saccular (berry) aneurysms located at branch points in CIRCLE OF WILLIS at the base of the brain. Vessel rupture results in SUBARACHNOID HEMORRHAGE or INTRACRANIAL HEMORRHAGES. Giant aneurysms (>2.5 cm in diameter) may compress adjacent structures, including the OCULOMOTOR NERVE. (From Adams et al., Principles of Neurology, 6th ed, p841)
Identifier: DOID:10941
Synonyms: Anterior Cerebral Artery Aneurysm; Anterior Communicating Artery Aneurysm; Basilar Artery Aneurysm; basilar artery aneurysms; Berry Aneurysm; Berry Aneurysms
Parent terms: is a intracranial arterial disease; is a cerebral arterial disease; is a Aneurysm
Child terms with annotated genes: intracranial berry aneurysm (1)
